microRNA set: Mineral absorption
Species: Homo sapiens
Database: miEAA, KEGG mature

microRNAs (815):
hsa-miR-6769b-3p, hsa-miR-548ac, hsa-miR-513b-3p, hsa-miR-4716-5p, hsa-miR-4252, hsa-miR-6864-3p, hsa-miR-1247-5p, hsa-miR-873-3p, hsa-miR-4443, hsa-miR-650, hsa-miR-19b-3p, hsa-miR-6126, hsa-miR-6875-5p, hsa-miR-3611, hsa-miR-4691-5p, hsa-miR-1260b, hsa-miR-6867-3p, hsa-miR-4784, hsa-miR-6753-5p, hsa-miR-497-3p, hsa-miR-6860, hsa-miR-30c-1-3p, hsa-miR-6823-5p, hsa-miR-3187-3p, hsa-miR-221-5p,
hsa-miR-7703, hsa-miR-3202, hsa-miR-3682-5p, hsa-miR-1252-5p, hsa-miR-6814-5p, hsa-miR-199b-5p, hsa-miR-887-5p, hsa-miR-7845-5p, hsa-miR-615-3p, hsa-miR-6735-3p, hsa-miR-302a-3p, hsa-miR-3123, hsa-miR-501-5p, hsa-miR-6757-3p, hsa-miR-1260a, hsa-miR-4466, hsa-miR-155-5p, hsa-miR-3909, hsa-miR-1343-3p, hsa-miR-3606-3p, hsa-miR-7151-3p, hsa-miR-3171, hsa-miR-6874-3p, hsa-miR-4482-3p, hsa-miR-519c-5p,
hsa-miR-519a-3p, hsa-miR-146a-3p, hsa-miR-125b-5p, hsa-miR-518f-5p, hsa-miR-516a-3p, hsa-miR-523-5p, hsa-miR-574-5p, hsa-miR-142-3p, hsa-miR-4458, hsa-miR-765, hsa-miR-7107-5p, hsa-miR-3929, hsa-miR-4494, hsa-miR-3689c, hsa-miR-30a-5p, hsa-miR-489-3p, hsa-miR-548d-3p, hsa-miR-10a-5p, hsa-miR-4701-3p, hsa-miR-339-5p, hsa-miR-372-3p, hsa-miR-922, hsa-miR-1911-3p, hsa-miR-9-5p, hsa-miR-6785-5p,
hsa-miR-6839-3p, hsa-miR-6884-5p, hsa-miR-548s, hsa-miR-6845-3p, hsa-miR-3156-3p, hsa-miR-6742-3p, hsa-miR-215-5p, hsa-miR-3663-5p, hsa-miR-18a-3p, hsa-miR-5196-5p, hsa-miR-518e-5p, hsa-miR-93-3p, hsa-miR-3667-5p, hsa-miR-122-5p, hsa-miR-6783-3p, hsa-miR-186-5p, hsa-miR-548ae-3p, hsa-miR-6876-3p, hsa-miR-519d-5p, hsa-miR-1293, hsa-miR-6832-5p, hsa-miR-3124-3p, hsa-miR-514a-3p, hsa-miR-3122, hsa-miR-3126-5p,
hsa-miR-526a-5p, hsa-miR-455-3p, hsa-miR-548ap-3p, hsa-miR-4713-5p, hsa-miR-6851-5p, hsa-miR-100-5p, hsa-miR-223-5p, hsa-miR-2116-3p, hsa-miR-6773-3p, hsa-miR-514b-3p, hsa-miR-6749-3p, hsa-miR-6752-3p, hsa-miR-203b-3p, hsa-miR-4688, hsa-miR-4781-3p, hsa-miR-626, hsa-miR-522-5p, hsa-miR-561-3p, hsa-miR-4465, hsa-miR-5571-3p, hsa-miR-17-5p, hsa-miR-4764-3p, hsa-miR-483-3p, hsa-miR-1225-3p, hsa-miR-6516-3p,
hsa-miR-8071, hsa-miR-515-5p, hsa-miR-1227-3p, hsa-miR-6780a-5p, hsa-miR-503-5p, hsa-miR-6833-3p, hsa-miR-548aj-3p, hsa-miR-1291, hsa-miR-6750-3p, hsa-miR-941, hsa-miR-4273, hsa-miR-4644, hsa-miR-5010-3p, hsa-miR-6792-3p, hsa-miR-654-5p, hsa-miR-3613-5p, hsa-miR-410-3p, hsa-miR-4524a-3p, hsa-miR-4654, hsa-miR-4517, hsa-miR-133a-3p, hsa-miR-4451, hsa-miR-4318, hsa-miR-1272, hsa-miR-8081,
hsa-miR-4507, hsa-miR-23b-5p, hsa-miR-4453, hsa-miR-6786-5p, hsa-miR-4284, hsa-miR-6867-5p, hsa-miR-301a-3p, hsa-let-7d-5p, hsa-miR-181d-5p, hsa-miR-495-3p, hsa-miR-296-3p, hsa-miR-4659a-3p, hsa-miR-5580-3p, hsa-miR-302a-5p, hsa-miR-6744-5p, hsa-miR-612, hsa-miR-27b-5p, hsa-miR-3692-5p, hsa-miR-363-5p, hsa-miR-4435, hsa-miR-2277-3p, hsa-miR-379-3p, hsa-miR-4742-3p, hsa-miR-1238-5p, hsa-miR-744-3p,
hsa-miR-3191-5p, hsa-miR-1281, hsa-miR-329-3p, hsa-miR-762, hsa-miR-874-5p, hsa-miR-8055, hsa-miR-4282, hsa-let-7i-5p, hsa-miR-5694, hsa-miR-181b-5p, hsa-miR-1228-3p, hsa-miR-222-3p, hsa-miR-7159-3p, hsa-miR-33a-5p, hsa-let-7e-5p, hsa-miR-4778-3p, hsa-miR-6871-3p, hsa-miR-548au-3p, hsa-miR-615-5p, hsa-miR-6891-3p, hsa-miR-1247-3p, hsa-miR-3919, hsa-miR-5706, hsa-miR-4301, hsa-miR-651-3p,
hsa-miR-4649-3p, hsa-miR-3144-5p, hsa-miR-3613-3p, hsa-miR-6881-3p, hsa-miR-642a-5p, hsa-miR-548aq-3p, hsa-miR-4652-5p, hsa-miR-4725-5p, hsa-miR-129-5p, hsa-miR-7155-5p, hsa-miR-8085, hsa-miR-4279, hsa-miR-301b-3p, hsa-miR-6883-5p, hsa-miR-5583-3p, hsa-miR-6849-3p, hsa-miR-4746-3p, hsa-miR-3652, hsa-miR-7515, hsa-miR-101-3p, hsa-miR-512-3p, hsa-miR-580-3p, hsa-miR-660-3p, hsa-miR-4290, hsa-miR-5695,
hsa-miR-4327, hsa-miR-1537-3p, hsa-miR-3910, hsa-miR-6876-5p, hsa-miR-1909-5p, hsa-miR-3154, hsa-miR-548am-3p, hsa-miR-3714, hsa-miR-3177-5p, hsa-miR-6777-5p, hsa-miR-8057, hsa-miR-4432, hsa-miR-6768-3p, hsa-miR-548aa, hsa-miR-4701-5p, hsa-miR-132-5p, hsa-miR-652-3p, hsa-miR-6830-3p, hsa-miR-9500, hsa-miR-4776-3p, hsa-miR-6775-3p, hsa-miR-3927-3p, hsa-miR-6731-5p, hsa-miR-545-3p, hsa-miR-4499,
hsa-miR-8073, hsa-miR-302e, hsa-miR-302b-5p, hsa-miR-384, hsa-miR-518a-5p, hsa-miR-4739, hsa-miR-6825-5p, hsa-miR-3148, hsa-miR-16-5p, hsa-miR-4295, hsa-miR-1250-5p, hsa-miR-103a-3p, hsa-miR-6880-5p, hsa-miR-935, hsa-miR-23b-3p, hsa-miR-766-3p, hsa-miR-616-5p, hsa-miR-4436b-3p, hsa-miR-149-3p, hsa-miR-6836-5p, hsa-miR-4427, hsa-miR-3914, hsa-miR-6769a-3p, hsa-miR-622, hsa-miR-4747-5p,
hsa-miR-3940-5p, hsa-miR-671-5p, hsa-miR-6739-3p, hsa-miR-329-5p, hsa-miR-449b-3p, hsa-miR-5011-5p, hsa-miR-1250-3p, hsa-miR-30b-3p, hsa-miR-516b-5p, hsa-miR-3195, hsa-let-7f-5p, hsa-miR-3065-3p, hsa-miR-5692a, hsa-miR-508-5p, hsa-miR-5699-5p, hsa-miR-371b-5p, hsa-miR-6134, hsa-miR-507, hsa-miR-1277-5p, hsa-miR-4476, hsa-miR-6887-3p, hsa-miR-6826-3p, hsa-miR-4421, hsa-miR-298, hsa-miR-6513-5p,
hsa-miR-551b-5p, hsa-miR-520a-3p, hsa-miR-8485, hsa-miR-4755-3p, hsa-miR-4756-5p, hsa-miR-1290, hsa-miR-940, hsa-miR-373-5p, hsa-miR-6808-5p, hsa-miR-3960, hsa-miR-590-3p, hsa-miR-3667-3p, hsa-miR-520g-3p, hsa-miR-371a-5p, hsa-miR-6806-5p, hsa-miR-204-5p, hsa-miR-10b-5p, hsa-miR-6778-5p, hsa-miR-518d-5p, hsa-miR-186-3p, hsa-miR-362-3p, hsa-miR-373-3p, hsa-miR-513c-3p, hsa-miR-759, hsa-miR-3689a-3p,
hsa-miR-493-5p, hsa-miR-6852-5p, hsa-miR-629-3p, hsa-miR-4769-5p, hsa-miR-519b-5p, hsa-miR-423-5p, hsa-miR-6501-5p, hsa-miR-942-5p, hsa-miR-1197, hsa-miR-4714-3p, hsa-miR-8072, hsa-miR-496, hsa-miR-1304-3p, hsa-miR-6757-5p, hsa-miR-519e-5p, hsa-miR-888-5p, hsa-miR-5688, hsa-miR-4782-5p, hsa-miR-33b-5p, hsa-miR-4722-3p, hsa-miR-4524b-3p, hsa-miR-550a-3p, hsa-miR-3916, hsa-miR-4423-3p, hsa-miR-320a-3p,
hsa-miR-4766-5p, hsa-miR-6888-5p, hsa-miR-4538, hsa-miR-1199-3p, hsa-miR-4496, hsa-miR-635, hsa-miR-488-5p, hsa-miR-1238-3p, hsa-miR-4680-3p, hsa-miR-548bb-3p, hsa-miR-130a-3p, hsa-miR-4302, hsa-miR-7160-5p, hsa-miR-6817-3p, hsa-miR-4699-3p, hsa-miR-6131, hsa-miR-383-5p, hsa-miR-500b-3p, hsa-miR-670-3p, hsa-miR-1-3p, hsa-miR-582-5p, hsa-miR-548z, hsa-miR-4683, hsa-let-7a-2-3p, hsa-miR-4506,
hsa-miR-3672, hsa-miR-93-5p, hsa-miR-4514, hsa-miR-4655-5p, hsa-miR-4500, hsa-miR-6873-3p, hsa-miR-219a-5p, hsa-miR-3924, hsa-miR-18a-5p, hsa-miR-370-5p, hsa-miR-6828-5p, hsa-miR-4511, hsa-miR-4723-3p, hsa-miR-3133, hsa-miR-3622a-5p, hsa-miR-6501-3p, hsa-miR-6736-5p, hsa-miR-1825, hsa-miR-6864-5p, hsa-miR-20b-5p, hsa-miR-6793-3p, hsa-miR-4659b-3p, hsa-miR-21-5p, hsa-miR-6720-5p, hsa-miR-6879-3p,
hsa-miR-4736, hsa-miR-411-3p, hsa-miR-6777-3p, hsa-miR-3160-5p, hsa-miR-6873-5p, hsa-miR-6848-3p, hsa-miR-6128, hsa-miR-520d-3p, hsa-miR-200c-5p, hsa-miR-548c-3p, hsa-miR-6794-5p, hsa-miR-26a-5p, hsa-miR-6748-3p, hsa-miR-196a-3p, hsa-miR-5697, hsa-miR-607, hsa-miR-494-3p, hsa-miR-4756-3p, hsa-miR-5001-5p, hsa-miR-5000-5p, hsa-miR-3180-5p, hsa-miR-3191-3p, hsa-miR-4696, hsa-miR-4635, hsa-miR-451b,
hsa-miR-6756-5p, hsa-miR-30c-2-3p, hsa-miR-5187-3p, hsa-miR-661, hsa-miR-183-5p, hsa-miR-6084, hsa-miR-4715-3p, hsa-miR-4716-3p, hsa-miR-6508-5p, hsa-miR-2276-5p, hsa-miR-6822-3p, hsa-miR-6758-5p, hsa-miR-216a-3p, hsa-miR-526b-3p, hsa-miR-4262, hsa-miR-196a-5p, hsa-miR-6735-5p, hsa-miR-1237-3p, hsa-miR-4438, hsa-miR-187-5p, hsa-miR-92a-3p, hsa-let-7g-3p, hsa-miR-6722-3p, hsa-miR-4469, hsa-miR-570-5p,
hsa-miR-106b-5p, hsa-miR-4721, hsa-miR-7704, hsa-miR-6074, hsa-miR-4700-5p, hsa-miR-6794-3p, hsa-miR-1236-3p, hsa-miR-199a-5p, hsa-miR-3928-3p, hsa-miR-4758-5p, hsa-miR-7-5p, hsa-miR-181a-2-3p, hsa-miR-4724-5p, hsa-miR-4772-3p, hsa-miR-6083, hsa-miR-2467-3p, hsa-miR-511-3p, hsa-miR-4537, hsa-miR-4423-5p, hsa-miR-5698, hsa-miR-6776-3p, hsa-miR-519c-3p, hsa-miR-4498, hsa-miR-589-5p, hsa-miR-4790-3p,
hsa-miR-3978, hsa-miR-655-5p, hsa-miR-3944-5p, hsa-miR-193b-3p, hsa-miR-484, hsa-miR-4747-3p, hsa-miR-3650, hsa-miR-3679-3p, hsa-miR-6795-3p, hsa-miR-4648, hsa-miR-4667-3p, hsa-miR-1273h-5p, hsa-miR-4753-5p, hsa-miR-520g-5p, hsa-miR-181c-5p, hsa-miR-1299, hsa-miR-3150b-3p, hsa-miR-4251, hsa-miR-4731-5p, hsa-miR-3187-5p, hsa-miR-6893-5p, hsa-miR-4777-5p, hsa-miR-340-5p, hsa-miR-8067, hsa-miR-6831-5p,
hsa-miR-3135b, hsa-miR-185-5p, hsa-miR-6810-5p, hsa-miR-520c-3p, hsa-miR-1297, hsa-miR-520h, hsa-miR-6513-3p, hsa-miR-302d-5p, hsa-miR-3926, hsa-miR-5008-5p, hsa-miR-6516-5p, hsa-miR-5579-5p, hsa-miR-548ah-3p, hsa-miR-4492, hsa-miR-6790-5p, hsa-miR-5699-3p, hsa-miR-6776-5p, hsa-miR-7843-5p, hsa-miR-4667-5p, hsa-miR-516b-3p, hsa-miR-548ba, hsa-miR-6856-5p, hsa-miR-6890-3p, hsa-miR-6124, hsa-miR-124-3p,
hsa-miR-6774-5p, hsa-miR-383-3p, hsa-miR-6500-3p, hsa-miR-6843-3p, hsa-miR-6729-3p, hsa-miR-3665, hsa-miR-1302, hsa-miR-6728-3p, hsa-miR-143-5p, hsa-miR-548m, hsa-miR-302c-3p, hsa-miR-181a-5p, hsa-miR-6727-3p, hsa-miR-1910-3p, hsa-miR-500a-5p, hsa-miR-519a-5p, hsa-miR-1305, hsa-miR-5189-5p, hsa-miR-183-3p, hsa-miR-34b-3p, hsa-miR-6844, hsa-miR-32-5p, hsa-miR-6746-5p, hsa-miR-1827, hsa-miR-1233-5p,
hsa-miR-30d-5p, hsa-miR-599, hsa-miR-2682-5p, hsa-miR-6892-3p, hsa-miR-3666, hsa-miR-555, hsa-miR-214-5p, hsa-let-7g-5p, hsa-miR-525-5p, hsa-miR-6779-5p, hsa-miR-3163, hsa-miR-106a-5p, hsa-miR-875-3p, hsa-let-7b-5p, hsa-miR-6869-5p, hsa-miR-4257, hsa-miR-1228-5p, hsa-miR-6828-3p, hsa-miR-7113-3p, hsa-miR-192-5p, hsa-miR-548h-3p, hsa-miR-190a-3p, hsa-miR-6889-5p, hsa-miR-98-5p, hsa-miR-20a-5p,
hsa-miR-8062, hsa-miR-6072, hsa-miR-377-5p, hsa-miR-3614-5p, hsa-miR-450a-1-3p, hsa-miR-27a-3p, hsa-miR-532-3p, hsa-miR-7110-3p, hsa-miR-23a-5p, hsa-miR-4658, hsa-let-7c-5p, hsa-miR-130b-3p, hsa-miR-4634, hsa-miR-939-3p, hsa-miR-6861-5p, hsa-miR-4659b-5p, hsa-miR-1976, hsa-miR-3612, hsa-miR-6741-5p, hsa-miR-548x-3p, hsa-miR-5193, hsa-miR-130b-5p, hsa-miR-7-2-3p, hsa-miR-4786-3p, hsa-miR-1231,
hsa-miR-7162-5p, hsa-miR-1234-3p, hsa-miR-6807-5p, hsa-miR-146b-5p, hsa-miR-6499-3p, hsa-miR-128-3p, hsa-miR-5590-5p, hsa-miR-675-5p, hsa-miR-6771-5p, hsa-miR-188-3p, hsa-miR-1909-3p, hsa-miR-4668-5p, hsa-miR-556-5p, hsa-miR-553, hsa-miR-4999-5p, hsa-miR-3155a, hsa-miR-6733-3p, hsa-miR-153-5p, hsa-miR-365a-5p, hsa-miR-1321, hsa-miR-3159, hsa-miR-6778-3p, hsa-miR-148b-3p, hsa-miR-26b-5p, hsa-miR-3155b,
hsa-miR-3925-5p, hsa-miR-760, hsa-miR-4668-3p, hsa-miR-485-3p, hsa-miR-548t-3p, hsa-miR-3681-3p, hsa-miR-6766-5p, hsa-miR-138-2-3p, hsa-miR-6859-5p, hsa-miR-3125, hsa-miR-6875-3p, hsa-miR-6847-5p, hsa-miR-374b-5p, hsa-miR-4698, hsa-miR-134-3p, hsa-miR-5571-5p, hsa-miR-4501, hsa-miR-567, hsa-miR-7-1-3p, hsa-miR-498-5p, hsa-miR-4446-5p, hsa-miR-4797-5p, hsa-miR-1322, hsa-miR-372-5p, hsa-miR-1262,
hsa-miR-4448, hsa-miR-2277-5p, hsa-miR-4692, hsa-miR-4723-5p, hsa-miR-4707-3p, hsa-miR-7847-3p, hsa-miR-3689d, hsa-miR-4497, hsa-miR-6132, hsa-miR-4433a-3p, hsa-miR-506-3p, hsa-miR-3685, hsa-miR-363-3p, hsa-miR-6870-5p, hsa-miR-4749-5p, hsa-miR-519d-3p, hsa-miR-541-3p, hsa-miR-8063, hsa-miR-6886-3p, hsa-miR-27b-3p, hsa-miR-511-5p, hsa-miR-4677-5p, hsa-miR-557, hsa-miR-542-3p, hsa-miR-367-3p,
hsa-miR-513a-3p, hsa-miR-6511b-5p, hsa-miR-7106-3p, hsa-miR-5693, hsa-miR-4639-5p, hsa-miR-2113, hsa-miR-3689b-3p, hsa-miR-4298, hsa-miR-6895-5p, hsa-miR-19a-3p, hsa-miR-454-3p, hsa-miR-4761-5p, hsa-miR-527, hsa-miR-23a-3p, hsa-miR-107, hsa-miR-519b-3p, hsa-miR-3065-5p, hsa-miR-8089, hsa-miR-6811-5p, hsa-miR-4793-3p, hsa-miR-668-3p, hsa-miR-3680-5p, hsa-miR-2115-5p, hsa-miR-3940-3p, hsa-miR-197-3p,
hsa-miR-449c-5p, hsa-miR-8052, hsa-miR-4728-5p, hsa-miR-5582-5p, hsa-miR-1285-3p, hsa-miR-4533, hsa-miR-3664-5p, hsa-miR-297, hsa-miR-4467, hsa-miR-365b-5p, hsa-miR-146a-5p, hsa-miR-6745, hsa-miR-150-5p, hsa-miR-520e-3p, hsa-miR-618, hsa-miR-6071, hsa-miR-155-3p, hsa-miR-7977, hsa-miR-548j-3p, hsa-miR-3913-5p, hsa-miR-657, hsa-miR-4446-3p, hsa-miR-4659a-5p, hsa-miR-335-5p, hsa-miR-7153-5p,
hsa-miR-5003-5p, hsa-miR-938, hsa-miR-3199, hsa-miR-3185, hsa-miR-6732-3p, hsa-miR-4722-5p, hsa-miR-4286, hsa-miR-4483, hsa-miR-3190-5p, hsa-miR-203a-3p, hsa-miR-3977, hsa-miR-7976, hsa-miR-34b-5p, hsa-miR-3671, hsa-miR-4430, hsa-miR-548an, hsa-miR-3161, hsa-miR-2355-3p, hsa-miR-7106-5p, hsa-miR-645, hsa-miR-3165, hsa-miR-3135a, hsa-miR-4706, hsa-miR-302b-3p, hsa-miR-637,
hsa-miR-3183, hsa-miR-4775, hsa-miR-877-3p, hsa-miR-504-3p, hsa-miR-520b-3p, hsa-miR-2861, hsa-miR-7156-5p, hsa-miR-6086, hsa-miR-323a-5p, hsa-miR-588, hsa-miR-485-5p, hsa-miR-6749-5p, hsa-miR-4522, hsa-miR-548ai, hsa-miR-302d-3p, hsa-miR-6799-5p, hsa-miR-4682, hsa-miR-24-3p, hsa-miR-6788-5p, hsa-miR-520c-5p, hsa-miR-218-5p, hsa-miR-137-3p, hsa-miR-6512-3p, hsa-miR-92b-3p, hsa-miR-4768-5p,
hsa-miR-196b-3p, hsa-miR-5591-3p, hsa-miR-6747-3p, hsa-miR-138-1-3p, hsa-miR-4640-3p, hsa-miR-1257, hsa-miR-665, hsa-miR-3529-3p, hsa-miR-6852-3p, hsa-miR-6079, hsa-miR-3614-3p, hsa-miR-6868-5p, hsa-miR-4632-5p, hsa-miR-411-5p, hsa-miR-148b-5p, hsa-miR-452-3p, hsa-miR-4768-3p, hsa-miR-4639-3p, hsa-miR-520a-5p, hsa-miR-25-3p, hsa-miR-423-3p, hsa-miR-6879-5p, hsa-miR-676-3p, hsa-miR-6511a-5p, hsa-miR-4740-5p,
hsa-miR-3175, hsa-miR-939-5p, hsa-miR-4478, hsa-let-7a-5p, hsa-miR-610, hsa-miR-6734-3p, hsa-miR-99a-5p, hsa-miR-6771-3p, hsa-miR-7111-5p, hsa-miR-548ag, hsa-miR-5589-5p, hsa-miR-4306, hsa-let-7c-3p, hsa-miR-7705, hsa-miR-570-3p
